Organism: Homo sapiens
Source: miEAA, NPInter mature

microRNAs (1):
hsa-miR-877-3p

microRNA set: CATSPERG
